Organism: Mus musculus
Source: CellMarker 2.0
Tissue: Prostate
Condition: Prostate Cancer

Marker genes (1):
- Vim (vimentin): experiment (PMID 31260412)

Cell type: Mesenchymal cell, Prostate, Prostate Cancer
Cell Ontology: CL:0008019
Papers: N-Myc-mediated epigenetic reprogramming drives lineage plasticity in advanced prostate cancer. The Journal of clinical investigation 2019 (PMID 31260412)
